Organism: Mus musculus
Source: Enrichr library Allen Brain Atlas
Set type: genes expressed above or below the brain average in a brain structure
Resource: http://www.brain-map.org/

Up-regulated or higher (301):
Aard, Abcc2, Abcc8, Abhd10, Abhd8, Acad9, Acly, Acp6, Adam7, Adamts10, Adgrg4, Adh5, ADSS, Agr2, Aicda, Aif1, Aldh1a3, Aldh5a1, Alx1, Ankrd13d, Ankrd34b, Apba3, Apcs, Apobr, Apoo,
Aqp1, Armcx5, Asb14, Ascc3, Atp8b1, Bend3, Bhmt2, Bin3, Bivm, Bola1, Bpifb1, Brcc3, C16ORF95, C1galt1c1, C2ORF43, C2ORF57, C4ORF51, C9ORF64, Capza3, Catsper2, Ccdc38, Ccdc61, Ccdc97, Cd80, Cda,
Cebpg, Celsr1, Cep164, Cflar, Chrna1, Cimap1a, Ckap2l, Clasp1, Cnmd, Cog5, Col11a2, Col13a1, Cpap, Crat, Cryba4, Crybg2, Csgalnact2, Csrp2, Ctnna3, Cyp2s1, Cyp7a1, Cys1, Dars2, Dcaf11, Ddx11,
Ddx31, Cr2, Dgkq, Dmac2, Dmac2l, Dmbx1, Dnajc5g, Dok7, Drc10, Dsc2, Egfl8, Ehf, Eif2b3, Eif4ebp3, Elf4, Elovl7, Enpp4, Eppin, Esrrb, Fam170a, Fan1, Foxa3, Foxf1, Frs3, Gab1,
Gabpa, Galntl5, Galr2, Gas2l1, Gemin5, Gfral, Gga3, Ghrh, Gkap1, Gpx2, Gramd2b, Greb1l, Grem2, Hacd1, Hlx, Hmx1, Hmx3, Hpf1, Hpx, Idua, Ifne, Igf1, Igf2r, Il7r, Ino80d,
Iqch, Isca2, Itga2, Jak3, Kat5, Kcnk9, Kcp, Kctd19, KIAA0196, KIAA1324L, Kif13b, Klc4, Krt18, Lama1, Lamtor2, Lcn9, Leprot, Limd1, Lin9, Lipt2, Lnx1, LOC100505478, Lrrc8a, Lrrc8c, Lta4h,
Lypd4, Mab21l2, Mad1l1, Mafk, Map2k3, Mapk12, Mast4, Mb, Mbtps2, Mcf2, Mettl15, Mfsd12, Mgat4b, Mill2, Minar1, Mip, Mkks, Mospd3, Mov10l1, Myh7, Ndst2, Nfatc2ip, Nfatc3, Nhs, Nlrc4,
Nme5, Nobox, Nol7, Nox3, Npbwr1, Nrbp1, Nsdhl, Olig3, Or8d4, Pard6g, Patl2, Pax8, Pcdhb16, Pcolce2, Pdcl, Pde3b, Pde7a, Pdgfrb, Pdss2, Pdzd7, Phb1, Phgdh, Pkd2l1, Pknox1, Plaat5,
Plac8, Plcd4, Plekhn1, Pnma5, Pold4, Pou2af3, Ppip5k2, Ppy, Prdm5, Prkaa1, Prodh2, Prpf4, Prpf40b, Psapl1, Ptcra, Ptprc, Rab11a, Rag2, Raver1, Rbpms2, Recql4, Rel, Rem1, Rhag, Ric3,
Rida, Ripply2, Rnf222, Rpl3l, Sacm1l, Scaper, Sdad1, Sdr39u1, Sema3a, Senp5, Serac1, Slc24a1, Slc2a2, Slc39a13, Snta1, Snx32, Sox18, Spata20, Spint4, Spmap2, Stard9, Sycp2, Syt4, Taar5, TAS2R7,
TAZ, Tbata, Tcf19, Terb1, Thumpd2, Tjp3, Tle2, Tln1, Tm9sf4, Tmc4, Tmco1, Tmem192, Tmem39a, Tmem72, Tmtc3, Top3b, Tpo, Traf7, Trappc8, Trat1, Trip11, Trmu, Trpv1, Tshb, Tspan32,
Ttc34, Ucp3, Usp40, Usp49, Usp54, Utp15, Vegfb, Wdr73, Xirp1, Xrra1, Yju2b, Zbtb49, Zfp112, Zfp142, Zfp276, Zfp341, Zfp622, Zfp641, Zfp687, Zfp786, Zfp846, Zfx, ZNF267, ZNF665, Znrd2,
Znrf4

Down-regulated or lower (300):
Aadac, Actl9, Adam11, Adam2, Agpat1, Agxt, Aldh3a2, Alkbh7, Amn, Angel1, Apof, Appbp2, Areg, Arhgap17, Armc5, Arpc4, Asb17, Atf7ip, Atp23, B3galnt1, B3gat2, B3gnt3, Banp, Bik, Bmp15,
Brox, Bsnd, Btg3, C10ORF90, C11ORF49, C11ORF54, C16ORF46, C16ORF70, C16ORF91, C17ORF53, C19ORF25, C1ORF56, C2cd2l, C2ORF49, C3ORF70, C4ORF22, C5ORF30, C6ORF15, Camk2a, Catsperb, Ccnl2, Cd5, Cd7, Cdc42se1, Cdca3,
Cdhr5, Cdx1, Cep57l1, Chac2, Chchd6, CHST6, Ciao3, Cidea, Cidec, Cldn8, Clvs2, Cnga2, Cnot6, Cog8, Col18a1, Coro1a, Cpt1b, Crls1, Cryz, Ctps2, Cxcl17, Dapk2, Dbf4, Dcaf12, Dcbld1,
Dclre1b, Ddah1, Deaf1, Derl1, Hrh2, Dnaaf4, Dpp7, Dpy19l2, Dtx2, Eaf2, Ebi3, Ebp, Efcab7, Eif4ebp1, Epx, Erbb2, Ereg, Erich1, Erlec1, Eya3, F2rl1, Fam110a, Fam133b, Fam20a, Fam32a,
Fam89a, Fancd2, Fblim1, Fbp2, Fbxo48, Fcmr, Fcna, Fgd6, Fgg, Fgl2, Foxh1, Foxo1, Frmd6, FUT10, Gch1, Get4, Gimap6, Gjb5, Gnat1, Gp9, Gpr156, Gpr3, Gpr39, Guca2b, Gucy2c,
Hbs1l, Hdx, Higd1c, HIST2H2BF, Hmg20a, Hrh4, Hsd17b4, Htr6, Htra4, Hydin, Icos, Ido2, Ifrd1, Igfbp1, Igsf9, Il12a, Kcne5, Kcns2, Kif11, Kif2c, Klf10, Klhdc4, Klk5, Kras, Lap3,
Lect2, Lhfpl4, Lhx6, Lipg, Llph, LOC100132146, Lrg1, Lrit1, Lrrc18, Lrrc42, Lrrc8b, Lsm1, Lsm11, Lsm2, MAGEA11, Map3k15, Gck, Mbl2, Mcoln2, Med25, Mfap2, Mis12, Mmp13, Mgat1, Morc1,
Mpp3, Mri1, Pip, Nmi, Myoz1, Nans, Ncaph, Necap2, Nedd4l, Nemp1, Neto2, Nfu1, Nop16, Nrap, Nup107, Nup88, Nxnl1, Olfml3, Or10s1, Or13d1, Or13g1, Or1b1, OR1L6, Or1q1, OR2T8,
Or4q3, Or5a1, OR7C2, P4ha3, Padi6, Pah, Pank3, Pard3b, Pck2, Pdc, Pde8b, Pdia5, Pfas, Phf23, Phtf2, Pirb, Pla2g15, Pla2g1b, Pla2g3, Plekhf1, Plxnc1, Pole2, Polr2d, Pou4f3, Prdm9,
Prkca, Prnd, Proz, Prrc1, Ptk2, Pum1, Rbm8a, Rbmx2, Rcc1, Retreg1, Rfesd, Rgmb, Rlbp1, Rnase10, Rnf144b, Rnf5, Rnpc3, Rptn, Rsl24d1, Sds, Scn5a, SERPINA1, Sgce, Sh3tc2, SI,
Sil1, Sirpb1a, Slc25a38, Slc25a41, Slc33a2, Slc3a1, Slc47a1, Smc5, Smtnl1, Snrnp70, Snu13, Sobp, Spata4, Spint1, Ssx2ip, Svbp, Sypl2, Sytl4, Tbc1d10a, Tecpr1, Tesk2, Tex101, Tgm4, Tlcd4, Tm4sf4,
Tm9sf1, Tmem116, Tmem144, Tmem213, Tmem239, Tnfrsf11b, Tom1, Tpd52l1, Traf1, Trappc9, Trdn, Tspan10, Twf1, Ube2i, Uhrf1, Usp26, Utp23, Wdr64, Xpo1, Xrcc4, Yipf5, Zc3h10, Zfp608, Zfp638, Zswim1

Gene list: periventricular stratum of r6Tr
